Organism: Caenorhabditis elegans
Source: Alliance of Genome Resources disease annotations
Evidence codes: IEA electronic annotation

Associated genes (1):
- bub-1 (Mitotic checkpoint serine/threonine-protein kinase bub-1): implicated via orthology, IEA based on BUB1 (Hsa)

Disease: primary autosomal recessive microcephaly 30
A primary autosomal recessive microcephaly that is characterized by small head circumference, poor overall growth, and global developmental delay with variably impaired intellectual development and that has material basis in homozygous or compound heterozygous mutation in the BUB1 gene on chromosome 2q13.
Identifier: DOID:0051041
Synonyms: MCPH30
Parent terms: is a autosomal recessive primary microcephaly
